Organism: Homo sapiens
Source: GenCC gene-disease validity submissions

Genes (1):
- TOR1AIP1 (torsin 1A interacting protein 1): moderate (autosomal recessive, Ambry Genetics); strong (autosomal recessive, Labcorp Genetics (formerly Invitae)) PMID:24055652 PMID:24856141; supportive (autosomal recessive, Orphanet) PMID:24856141; strong (autosomal recessive, PanelApp Australia) PMID:24856141 PMID:27342937

Disease: autosomal recessive limb-girdle muscular dystrophy type 2Y
Identifier: MONDO:0014900
